386 min post first-cleavage Ce
Caenorhabditis elegans, WormBase development annotations

The time period encompassing the 386th minute post first cleavage at 20 Centigrade with respect to Sulston's lineage tree.

Identifier: WBls:0000497
Parent terms: is a occurrent; is a C. elegans life stage occurring during bean embryo; part of bean embryo Ce

Genes expressed at this stage: WBPaper00040986 (56):
alr-1, ama-1, attf-4, C25D7.10, C50F7.5, cdc-5L, ceh-16, ceh-21, ceh-41, ceh-43, ceh-6, cep-1, cnd-1, dhhc-10, die-1, dsl-1, egl-27, egl-5, elt-1, elt-6, eor-1, F21D5.9, fkh-4, gadr-1, ges-1,
glp-1, lin-26, lin-39, lsy-27, mab-5, madf-10, mnm-2, moe-3, myrf-2, nfyb-1, nhr-171, nhr-23, nhr-25, nhr-49, nhr-68, nhr-69, pal-1, pgp-3, pha-4, R144.3, rad-54.L2, rbm-26, saeg-2, sdz-28, sup-37,
swsn-7, tbx-8, tps-2, ttx-3, unc-130, zip-8
